arterial endothelial cell fate commitment
Macaca mulatta, Gene Ontology annotations

The commitment of a cell to an arterial endothelial cell fate and its capacity to differentiate into an arterial endothelial cell.

Identifier: GO:0060844
Parent terms: is a blood vessel endothelial cell fate commitment; part of arterial endothelial cell differentiation
Child terms with annotated genes: Notch signaling pathway involved in arterial endothelial cell fate commitment (1)
Aspect: biological process
Evidence codes: IEA electronic annotation

Genes annotated directly (1):
- RBPJ (recombination signal binding protein for immunoglobulin kappa J region): involved in, IEA

Further genes annotated to more specific terms (1):
- DLL1 (delta like canonical Notch ligand 1)
